# Cytochrome P450 family 39 (CYP39)

Organism: Homo sapiens
Source: HGNC gene groups

Members (1):
- CYP39A1 (cytochrome P450 family 39 subfamily A member 1)

Identifier: HGNC group 1015
Parent terms: subgroup of Cytochrome P450s (CYP)
